Organism: Mus musculus
Source: MSigDB 2026.2.Mm, GO molecular function

Members (13):
- Calr (calreticulin)
- Cse1l (chromosome segregation 1 like)
- Eif4enif1 (eukaryotic translation initiation factor 4E nuclear import factor 1)
- Ipo13 (importin 13)
- Nup214 (nucleoporin 214)
- Nup42 (nucleoporin 42)
- Ranbp17 (RAN binding protein 17)
- Tnpo3 (transportin 3)
- Xpo1 (exportin 1)
- Xpo4 (exportin 4)
- Xpo5 (exportin 5)
- Xpo6 (exportin 6)
- Xpo7 (exportin 7)

Set: GOMF_NUCLEAR_EXPORT_SIGNAL_RECEPTOR_ACTIVITY
nuclear export signal receptor activity
Exact source: GO:0005049
